icat
Homo sapiens, Harmonizome dataset GeneRIF Biological Term Annotations

Set type: biological term
Association: gene-biological term associations from literature-supported statements describing functions of genes
Measurement: association by literature curation

Genes (9):
- APC (APC regulator of Wnt signaling pathway)
- AR (androgen receptor)
- AXIN1 (axin 1)
- BTRC (beta-transducin repeat containing E3 ubiquitin protein ligase)
- CCND1 (cyclin D1)
- CTNNB1 (catenin beta 1)
- CTNNBIP1 (catenin beta interacting protein 1)
- E2F1 (E2F transcription factor 1)
- PTF1A (pancreas associated transcription factor 1a)
